Compound: NILUTAMIDE
Species: Homo sapiens
Database: DGIdb

Targets (9):
- PRL (prolactin): NCI
- CYP3A4 (cytochrome P450 family 3 subfamily A member 4): DTC
- CYP2D6 (cytochrome P450 family 2 subfamily D member 6 (gene/pseudogene)): DTC
- CYP2C9 (cytochrome P450 family 2 subfamily C member 9): DTC
- CYP2C19 (cytochrome P450 family 2 subfamily C member 19): DTC
- KLK3 (kallikrein related peptidase 3): NCI
- AR (androgen receptor): inhibitor; CIViC, ChEMBL, DTC, GuideToPharmacology, TEND, TTD, TdgClinicalTrial
- CYP1A2 (cytochrome P450 family 1 subfamily A member 2): DTC
- NFE2L2 (NFE2 like bZIP transcription factor 2): DTC
